Organism: Homo sapiens
Source: Enrichr library Orphanet Augmented 2021
Set type: genes associated with a disease
Resource: http://www.orphadata.org/

Genes (101):
AC011380, ADGRE2, ADGRE3, ALPK1, ANKRD44, APOBEC3A, ARSG, BEST1, C3orf62, C5AR1, C5AR2, CARINH, CD300E, CD300LB, CD300LF, CD84, CEACAM4, CFLAR, CLEC12A, CLEC4D, CLEC4E, CLEC7A, CR1, CREBRF, CSF2RA,
CSF3R, FCAR, FCER1G, FCGR1A, FCGR1BP, FCGR2A, FCGR2C, FCGR3A, FCN1, FFAR2, FGD2, FGL2, FGR, FPR1, FPR2, HAVCR2, HK3, IGSF6, IL17RA, ITGAX, KCNMB1, KLRD1, LAIR1, LAT2, LILRA1,
LILRA2, LILRA5, LILRA6, LILRB1, LILRB2, LILRB3, LILRB4, LRRC25, LST1, LYST, MCEMP1, MEFV, MNDA, MS4A14, MS4A6A, MS4A7, MYO1F, NAIP, NCF1, NFAM1, NLRP12, NLRP3, NPL, P2RX7, P2RY13,
PADI4, PEAK3, PILRA, PRAM1, RASGRP4, RHD, RILPL2, SCIMP, SIGLEC10, SIGLEC14, SIGLEC5, SIGLEC8, SIGLEC9, SIRPB1, SIRPB2, SLC11A1, SLC24A4, SLC26A8, SOD2, TBXAS1, TLR8, TNFSF13B, TREM1, TREML4, TYROBP,
ZNF333

Gene list: Autosomal dominant vitreoretinochoroidopathy ORPHA:3086
